Disease: autosomal recessive osteopetrosis 5
Species: Rattus norvegicus
Database: Rat Genome Database disease ontology annotations
Description: An osteopetrosis characterized by autosomal recessive inheritance that has material basis in mutation in the OSTM1 gene on chromosome 6q21.
Identifier: DOID:0110939
Synonyms: infantile malignant osteopetrosis 3; OPTB5; OSTM1-RELATED CONDITION
Parent terms: is a autosomal recessive disease; is a osteopetrosis
Evidence codes: ISO sequence orthology; ISS sequence or structural similarity

Genes annotated directly (1):
- Ostm1 (osteoclastogenesis associated transmembrane protein 1): ISO from CTD; ISO from OMIM; ISO from ClinVar PMID:25741868; 1 more
